Gene list: nicotinamide nucleotide metabolic process
Species: Homo sapiens
Database: Harmonizome dataset GO Biological Process Annotations 2015
Description: The chemical reactions and pathways involving nicotinamide nucleotides, any nucleotide that contains combined nicotinamide. (Gene Ontology, GO_0046496)
Link: http://amigo.geneontology.org/amigo/term/GO:0046496
Set type: biological process

Genes (53):
AFMID, ALDOB, ASPDH, CYB5R4, DCXR, FMO1, FMO2, G6PD, GCK, GLYR1, GPD1, GPD1L, H6PD, HAAO, HIBADH, IDH1, IDH3B, KCNAB2, KMO, KYNU, LDHB, MDH1, MDH2, ME1, NADK,
NADK2, NADSYN1, NAMPT, NAPRT, NAXD, NAXE, NMNAT1, NMNAT2, NMNAT3, NMRK1, NMRK2, NOX1, NUDT12, OGDH, PCK2, PGD, PGLS, PNP, PTGIS, PTGS2, QPRT, RPE, RPEL1, RPIA, TALDO1,
TKT, TP53I3, TPI1
